regulation of cellular component size
Homo sapiens, Gene Ontology annotations

A process that modulates the size of a cellular component.

Identifier: GO:0032535
Parent terms: is a cellular component organization; is a regulation of anatomical structure size
Child terms with annotated genes: regulation of cell size (134); regulation of autophagosome size (4); regulation of actin filament length (128); regulation of cell projection size (8); regulation of peroxisome size (3); regulation of lysosome size (9); regulation of nucleus size (1); regulation of vesicle size (17)
Aspect: biological process
Evidence codes: IEA electronic annotation

Genes annotated directly (2):
- SLIT2 (slit guidance ligand 2): involved in, IEA
- ADD1 (adducin 1): involved in, IEA

Further genes annotated to more specific terms (284):
ABCB8, ABITRAM, ABL1, ACTN2, ADCY10, ADD2, ADD3, ADNP, AKT1S1, ALOX15, ALS2, AMOT, ANAPC2, ANO6, AP2M1, APOE, AQP1, AQP11, AQP12A, AQP12B, AQP4, ARF6, ARFGEF1, ARHGAP18, ARHGAP28,
ARHGAP35, ARHGAP4, ARHGAP40, ARHGAP5, ARPC5, ARPC5L, ASB2, ATP13A2, AVIL, BAG4, BAIAP2, BAIAP2L1, BAIAP2L2, BCL11A, BDNF, BIN1, BLOC1S1, BLOC1S2, BMPR2, BORCS5, BORCS6, BORCS7, BORCS8, BRK1, C15orf62,
CAPG, CAPZA1, CAPZA2, CAPZA3, CAPZB, CARMIL1, CARMIL2, CAV3, CCDC51, CCL11, CCL21, CCL24, CCL26, CCR7, CDC42EP1, CDC42EP2, CDC42EP3, CDC42EP4, CDC42EP5, CDH1, CDH2, CDHR2, CDHR5, CDKL3, CDKL5,
CFL1, CFL2, CHMP3, CLASP2, CLCN3, CLCN6, CLN3, CLNS1A, COTL1, CRACD, CSF3, CTTN, CXCL12, CYFIP1, CYFIP2, CYRIA, CYRIB, DAAM2, DCC, DEPTOR, DIP2B, DISC1, DNAJC16, DNM1, DNM2,
DSCAM, EDN1, EFNA5, ELAVL1, EPHA7, EPS8, ESAM, EVL, EZR, F2RL1, FCHSD1, FCHSD2, FER, FGF13, FLII, GBA2, GDI1, GNB3, GOLGA4, GPRC5B, GSK3B, GSN, HAX1, HCK, HCLS1,
HIP1R, HP1BP3, HSP90AA1, ISLR, ISLR2, JUP, KANK1, KANK2, KANK3, KANK4, KCNK6, KCNMA1, KIAA0319, KXD1, L1CAM, LAMTOR4, LAMTOR5, LATS1, LIMA1, LIMK1, LMOD1, LMOD2, LMOD3, LRRC8A, LRRC8E,
MACF1, MAG, MAP1B, MAP2, MAP3K13, MAP3K7, MAPT, MEGF8, MIR214, MSN, MT3, MTOR, MTPN, MYADM, MYO3A, MYO3B, NAA80, NCK1, NCK2, NCKAP1, NCKAP1L, NEB, NHERF1, NRCAM, NRP1,
NTN1, OLFM1, OXSR1, P2RX7, PAFAH1B1, PAK1, PAK3, PDXP, PEX11A, PEX11B, PEX11G, PFN1, PFN2, PFN3, PICALM, PIK3CA, PLEK, PLEKHG2, PLEKHH2, PLS1, PLXNA3, PLXNA4, POU4F2, PREX1, PRKCD,
PRKCE, PRKD1, PRR16, PTEN, PTK2B, PTPRS, PUM2, PYCARD, RAB21, RAB22A, RAB3B, RAB5A, RAP1GAP2, RARG, RASA1, RDX, RGMA, RHOA, RIN3, RNF6, RPTOR, RTN4, RTN4R, RUFY3, SCIN,
SCT, SCTR, SEMA3A, SEMA3G, SEMA4D, SEMA5A, SEMA6C, SEMA6D, SEMA7A, SH3BP1, SHANK3, SHTN1, SIN3A, SLC12A1, SLC12A2, SLC12A4, SLC12A6, SLC26A5, SLIT1, SMURF1, SNAPIN, SNX9, SPP1, SSH1, SSH2,
SSH3, STK39, SVIL, SWAP70, TENM1, TMOD1, TMOD2, TMOD3, TMOD4, TMSB4X, TMSB4Y, TRIM46, TRIOBP, TRPC5, TRPV2, TRPV4, TWF1, TWF2, UCN, ULK1, ULK2, USH1C, VASP, VEGFA, VIL1,
VILL, VIM, WAS, WASHC2C, WDR1, WNK1, WNK3, WNT7B, ZFYVE27
